Organism: Homo sapiens
Source: Harmonizome dataset GeneRIF Biological Term Annotations
Set type: biological term
Association: gene-biological term associations from literature-supported statements describing functions of genes
Measurement: association by literature curation

Genes (1006):
ABCA1, ABCB1, ABCB7, ABCC2, ABCC6, ABCG2, ABL1, ACE, ACKR3, ACTN1, ACTN4, ACVRL1, ADA, ADAM10, ADAM17, ADAMTS12, ADAMTS8, ADCY5, ADCY8, ADGRG1, ADH1A, ADH1C, ADIPOQ, ADRA1A, ADRA2B,
AGER, AGK, AGO2, AGT, AGTR1, AHCYL1, AHR, AIFM1, AIP, AKAP4, AKR1B10, AKT1, ALDH2, ALOX12, ALOX15, ALOX5, ALPL, ALS2, ALS2CL, AMER1, ANAPC1, ANG, ANGPT2, ANKRD26, ANKS1A,
ANPEP, AOC3, APC, APOA5, APOE, APP, APPL1, AQP2, AQP9, AR, ARHGAP22, ARHGDIB, ARHGEF7, ARMC5, ARMS2, ARRB1, ASF1B, ATAD3A, ATAD3B, ATAD3C, ATAT1, ATL1, ATL3, ATM, ATOH7,
ATP5F1A, ATR, ATXN1, ATXN7, AVP, AXIN2, B9D1, BACE1, BAG3, BAK1, BAP1, BAX, BCL2, BCL6, BCLAF1, BCO1, BCR, BDNF, BEST1, BEX2, BGLAP, BIN3, BIRC3, BIRC7, BMX,
BRAF, BRCA1, BRMS1, BRWD3, BSG, BST1, BTRC, BUB1B, C1GALT1C1, C1QTNF5, C5AR2, CAPNS1, CASR, CATSPER1, CAV1, CAVIN3, CCAR2, CCDC26, CCKBR, CCL17, CCL2, CCL21, CCL22, CCL23, CCN1,
CCN2, CCN3, CCNC, CCND1, CCR2, CCR5, CCR6, CD14, CD209, CD24, CD36, CD4, CD40, CD40LG, CD44, CD47, CD55, CD63, CD9, CDC5L, CDH1, CDH23, CDKN1A, CDKN1B, CDKN2A,
CDKN2B, CDKN2B-AS1, CDKN2C, CEACAM1, CEBPA, CEBPB, CELF6, CENPA, CENPE, CEP290, CEP41, CFD, CFH, CFTR, CGGBP1, CHCHD3, CHEK1, CHL1, CHM, CHMP2B, CHRFAM7A, CHRM2, CHTF8, CIC, CIITA,
CKAP4, CLDN23, CLDN7, CLEC2A, CLOCK, CLU, CMIP, CNNM2, CNNM4, CNTN1, COCH, COG1, COG3, COG5, COL1A1, COMT, CP, CPD, CR1, CREB1, CREBBP, CREM, CRH, CRK, CRNDE,
CRP, CRYAA, CRYAB, CSH1, CSK, CSNK2A1, CTC1, CTLA4, CTNNA3, CTNNB1, CTNND1, CTSB, CUL5, CX3CL1, CX3CR1, CXCL1, CXCL10, CXCL12, CXCL13, CXCL5, CXCL8, CXCR3, CXCR4, CYBA, CYBB,
CYGB, CYP19A1, CYP1A2, CYP1B1, CYP3A4, CYP46A1, DAD1P1, DAOA, DAOA-AS1, DBH, DCC, DCN, DEFB4A, DGKA, DHCR24, DIABLO, DICER1, DISC1, DKK1, DLC1, DLL1, DLL4, DNAAF4, DNAJC11, DNMT1,
DOCK1, DPYD, DRD3, DROSHA, DST, DTNBP1, DUOX2, E2F1, ECE2, EDARADD, EDN1, EGF, EGFR, EGR1, EHF, EIF4E, EIF4G1, ELAVL1, ELN, ELP4, EMP1, EN2, ENG, ENPEP, EP300,
EPAS1, EPHA3, EPHA8, EPHX1, EPYC, ERBB2, ERCC6L2, ERH, ESR1, ESR2, ESRRG, EVC2, EVL, F10, F2, F2RL1, F3, F7, F8, FABP1, FAM161A, FAM20C, FANCD2, FAS, FASLG,
FBLN2, FBN1, FCGR1A, FCGR2A, FERMT1, FERMT2, FES, FFAR1, FGF1, FGF2, FGF23, FGFR2, FIZ1, FKBP4, FKBP5, FLT1, FMR1, FN1, FNTB, FOS, FOXA2, FOXC1, FOXE3, FOXL2, FOXO1,
FOXO3, FOXO4, FOXP2, FOXP3, FRMD7, FSHR, FUS, FUT3, FUT5, GABBR1, GALNT3, GAS7, GAST, GATA1, GATA4, GCA, GCG, GCK, GDNF, GH1, GHRL, GHSR, GIGYF2, GJB2, GMNN,
GNAL, GNAS, GNAT2, GP1BA, GP5, GP6, GP9, GPAT3, GPBAR1, GRB7, GREM1, GRIN2B, GRIN3B, GRK5, GRM3, GRN, GSK3B, GSN, GSTM1, GSTP1, GSTT1, GTF2I, GUCY2F, GZMA, GZMB,
H2AX, H2AZ1, H3-3A, HAO1, HBB, HBEGF, HECTD4, HEY2, HFE, HGF, HHEX, HIC1, HIF1A, HLA-B, HLA-C, HLA-DPB1, HLA-DQA1, HLA-DQB1, HLA-DRB1, HLA-G, HMGA2, HMGB1, HMMR, HMOX1, HNP1,
HNRNPD, HOOK3, HOXA10, HOXA7, HOXA9, HPGD, HR, HRAS, HRH1, HSD11B1, HSF1, HSPA8, HTR1A, HTR2A, HTR2C, HTRA2, IAPP, ICAM1, ICAM3, ICAM4, ID1, IFIH1, IFNG, IFNLR1, IGES,
IGF1, IGFBP1, IKBKB, IL10, IL12B, IL13, IL17A, IL17F, IL18, IL1B, IL1RN, IL22, IL23A, IL23R, IL27, IL2RG, IL32, IL4, IL6, ILK, IMMT, INPP5D, INS, IRF5, IRF6,
IRS2, ISCA1, ITGA2B, ITGA4, ITGA5, ITGAL, ITGAM, ITGAV, ITGB1, ITGB3, ITGB4, ITLN1, ITSN1, JAK2, KCMF1, KCNH2, KCNH7, KCNJ11, KCNK2, KCNQ1, KCNT1, KDM2B, KDM4C, KDM6A, KDR,
KERA, KIFC1, KIR3DL1, KIT, KITLG, KIZ, KLF4, KLF5, KLHL14, KLK10, KLK14, KLK5, KLK7, KLK8, KMT2A, KMT2E, KRAS, LASP1, LATS1, LBH, LCP1, LCP2, LDLR, LEP, LEPR,
LGALS13, LGALS3, LGR5, LHB, LIF, LIN28B, LIN7B, LINGO1, LMNA, LMNB2, LOXL1, LPA, LPCAT3, LRFN5, LRP1, LRP5, LRRK1, LRRK2, LRRTM3, LUM, LZTS2, MADD, MAOA, MAP1S, MAP2,
MAP2K4, MAP3K12, MAP3K15, MAPK1, MAPK12, MAPK13, MAPK14, MAPK3, MAPKAP1, MAPRE1, MAPRE3, MAPT, MARCKS, MARK2, MBD2, MBD3, MBD4, MBL2, MBOAT4, MBP, MC1R, MCAM, MCIDAS, MCL1, MCPH1,
MDGA2, MDK, MDM2, MECP2, MED12, MEF2A, MEIS1, MET, MFN2, MGMT, MICB, MIF, MIR122, MIR1290, MIR135A1, MIR145, MIR146A, MIR15A, MIR17, MIR192, MIR335, MIR34A, MIR34B, MIR34C, MIR377,
MIR584, MIRLET7A1, MITF, MKS1, MLH1, MLPH, MMAB, MME, MMP1, MMP14, MMP2, MMP7, MMP9, MPO, MRAS, MRE11, MSH2, MSH6, MSRA, MSX1, MT-ND5, MT1X, MTERF1, MTHFR, MTM1,
MTOR, MTSS2, MTX1, MTX2, MUC1, MUL1, MUTYH, MVK, MYC, MYCN, MYD88, MYH9, MYL2, MYLK, NAA10, NBN, NCAPD3, NCAPG2, NCAPH2, NCK1, NCOA3, NCOR1, NCOR2, NCR3, NCR3LG1,
NCSTN, NDN, NEDD4L, NF2, NFKB1, NFYA, NIPA1, NLRP1, NLRP3, NME1, NMS, NOD2, NOL11, NOLC1, NOS1, NOS2, NOS3, NOTCH1, NOTCH2, NOTCH4, NOX1, NOX3, NOX4, NPAT, NPHS2,
NPY, NR1H4, NR1I2, NR3C1, NR4A2, NRG1, NRG3, NRXN3, NSD2, NTN1, NTRK3, NUCB2, NUCLEOLIN, NUF2, NUMB, NUP88, NUP98, NYX, OAS1, OGA, OGT, OLIG2, OPA1, ORC3, OSBPL9,
OSM, OXTR, P2RX7, PAAF1, PANK1, PANK2, PANK3, PARD3, PARK7, PARP1, PAX2, PAX5, PBRM1, PBX4, PCAT1, PCBP2, PCDH11X, PCK1, PCM1, PCNT, PCSK9, PDCD1, PDE4B, PDE4D, PDGFB,
PDGFRA, PDGFRB, PDPN, PER2, PER3, PEX11B, PF4V1, PGRMC1, PHF6, PI4KA, PICALM, PICK1, PIK3CA, PIK3CG, PIK3R1, PIKFYVE, PIN1, PIP4K2A, PITX2, PKD2, PKN3, PLAU, PLEK, PLEKHA1, PLEKHM1,
PLP1, PLTP, PLXDC2, PLXND1, PML, PODXL, POLM, POLR1C, POLR1D, POMC, POSTN, PPARG, PPARGC1A, PPIA, PPP1R12A, PPP1R1B, PPP1R8, PPP2R1B, PRAME, PRDM1, PRDM16, PRDX2, PRDX5, PRKCA, PRKCD,
PRKCE, PRKCG, PRKCI, PRKDC, PRKN, PRMT1, PRNP, PROC, PROM1, PRPF19, PRPF3, PRSS8, PSAT1, PSEN1, PSG1, PSIP1, PTEN, PTGER2, PTGS1, PTGS2, PTH1R, PTN, PTPN1, PTPN2, PYCARD,
QTRT1, QTRT2, RAB10, RAB1A, RAB25, RAB3GAP1, RAC1, RAD50, RAD51C, RAF1, RASSF1, RASSF5, RASSF6, RB1, RBBP8, RCN2, RECQL4, RELA, RELN, RET, RETN, RFC1, RGS2, RGS5, RHBDF2,
RHOA, RHOB, RHOV, RINL, RMRP, RNASEL, RNF113A, RNF146, RPA1, RPA2, RPN2, RPS3, RS1, RTEL1, RTN1, RUNX3, RXRA, S100A4, S100A6, S100A7, S100B, SALL4, SAMD9, SAMM50, SART3,
SBDS, SCARB2, SCG3, SCN1A, SCNN1A, SCNN1B, SCNN1G, SCRIB, SDHD, SELE, SELENON, SEM1, SEMA3E, SEMA5A, SERPINB3, SERPINE1, SF3B1, SFPQ, SFRP1, SGIP1, SH2B1, SHH, SIGMAR1, SIRPA, SKI,
SKIL, SLAMF1, SLC11A1, SLC15A4, SLC18A2, SLC24A1, SLC25A5P8, SLC26A4, SLC29A1, SLC2A4, SLC6A3, SLC6A4, SLITRK1, SLURP1, SMAD7, SMARCB1, SNAI1, SNAP25, SNCA, SOD1, SOD3, SORBS1, SORT1, SOX2, SOX3,
SOX4, SPART, SPHK1, SPI1, SPINK5, SPP1, SPPL2A, SPPL3, SRC, SRCAP, SRD5A2, SREBF1, SRGN, SSH1, ST14, STAB1, STAT1, STAT3, STAT5A, STK11, STN1, STS, STX4, STXBP5L, SUMO1,
SUN1, SUPT4H1, SUPT5H, SUPT6H, SYNE2, SYT13, TAAR6, TARBP2, TARDBP, TBC1D20, TBCE, TBPL1, TBX1, TBX2, TCF4, TCF7L2, TCIM, TCOF1, TEK, TEN1, TENT2, TERT, TFAP2A, TGFB1, TGFB3,
TGFBI, TGIF1, TGM2, THBS1, TIRAP, TLE1, TLN1, TLR2, TLR4, TLR5, TLR9, TMEM59, TMPO, TNF, TNFAIP3, TNFRSF11B, TNFRSF1B, TNFSF10, TNFSF15, TNIP1, TOR1A, TP53, TP63, TP73, TPH1,
TPH2, TPT1, TRB, TREM2, TRIB3, TRIM35, TRIM5, TRPC4, TRPM7, TRPM8, TRPV4, TSC1, TSC2, TSG101, TSHR, TSLP, TUSC3, TXNL4B, UBE2H, UBE3A, UHMK1, USP7, UTRN, UVSSA, VAV3,
VCAM1, VCAN, VDR, VEGFA, VEGFC, VENTX, VHL, VLDLR, VSX2, VWF, WDR6, WNK1, WNT3, WNT5A, WT1, WWOX, XAF1, XBP1, XDH, YAP1, YWHAB, YWHAZ, YY1, ZAR1, ZBTB33,
ZBTB7A, ZEB1, ZEB2, ZNF24, ZNF521, ZPLD1

Set: implicated
